Organism: Macaca mulatta
Source: Gene Ontology annotations
Aspect: molecular function
Evidence codes: IEA electronic annotation

Genes annotated directly (1):
- ATP2B2 (ATPase plasma membrane Ca2+ transporting 2): enables, IEA

GO term: P-type calcium transporter activity involved in regulation of postsynaptic cytosolic calcium ion concentration
A calcium-transporting P-type ATPase activity involved in regulation of postsynaptic cytosolic calcium ion concentration.
Identifier: GO:1905059
Synonyms: ATP phosphohydrolase (Ca2+-transporting) involved in regulation of postsynaptic cytosolic calcium ion concentration; ATPase-coupled calcium ion transmembrane transporter activity involved in regulation of postsynaptic cytosolic calcium levels; Ca(2+)-transporting ATPase activity involved in regulation of postsynaptic cytosolic calcium ion concentration; Ca2+-pumping ATPase activity involved in regulation of postsynaptic cytosolic calcium ion concentration; Ca2+-transporting ATPase activity involved in regulation of postsynaptic cytosolic calcium ion concentration; calcium transporting ATPase activity involved in regulation of postsynaptic cytosolic calcium ion concentration
Parent terms: is a P-type calcium transporter activity
